GO term: membrane repolarization during atrial cardiac muscle cell action potential
Species: Canis lupus familiaris
Database: Gene Ontology annotations
Description: The process in which ions are transported across a membrane such that the atrial cardiomyocyte membrane potential changes in the direction from the positive membrane potential at the peak of the action potential towards the negative resting potential.
Identifier: GO:0098914
Parent terms: is a membrane repolarization during cardiac muscle cell action potential; is a atrial cardiac muscle cell membrane repolarization; part of atrial cardiac muscle cell action potential
Aspect: biological process
Evidence codes: IEA electronic annotation

Genes annotated directly (2):
- KCNQ1 (potassium voltage-gated channel subfamily Q member 1): involved in, IEA
- KCNA5 (potassium voltage-gated channel subfamily A member 5): involved in, IEA
